Organism: Homo sapiens
Source: Enrichr library DisGeNET
Set type: genes associated with a disease
Resource: https://www.disgenet.org

Genes (19):
- MAP3K3 (mitogen-activated protein kinase kinase kinase 3)
- PLG (plasminogen)
- PIK3CB (phosphatidylinositol-4,5-bisphosphate 3-kinase catalytic subunit beta)
- PIK3CD (phosphatidylinositol-4,5-bisphosphate 3-kinase catalytic subunit delta)
- PIK3CA (phosphatidylinositol-4,5-bisphosphate 3-kinase catalytic subunit alpha)
- KRIT1 (KRIT1 ankyrin repeat containing)
- VEGFA (vascular endothelial growth factor A)
- ANG (angiogenin)
- PIK3CG (phosphatidylinositol-4,5-bisphosphate 3-kinase catalytic subunit gamma)
- PECAM1 (platelet and endothelial cell adhesion molecule 1)
- TEK (TEK receptor tyrosine kinase)
- NTRK1 (neurotrophic receptor tyrosine kinase 1)
- AKT1 (AKT serine/threonine kinase 1)
- GLMN (glomulin)
- RASA1 (RAS p21 protein activator 1)
- AGGF1 (angiogenic factor with G-patch and FHA domains 1)
- ELN (elastin)
- STAT1 (signal transducer and activator of transcription 1)
- SLC2A1 (solute carrier family 2 member 1)

Set: Congenital abnormality of vein
